Organism: Homo sapiens
Source: Harmonizome dataset DGIdb Drug Targets 2026
Set type: drug
Association: protein-drug associations by data aggregation and curation
Measurement: association by data aggregation

Genes (73):
- CRKL (CRK like proto-oncogene, adaptor protein)
- DDR2 (discoidin domain receptor tyrosine kinase 2)
- ABL1 (ABL proto-oncogene 1, non-receptor tyrosine kinase)
- EPHA2 (EPH receptor A2)
- STAT5B (signal transducer and activator of transcription 5B)
- KIT (KIT proto-oncogene, receptor tyrosine kinase)
- ABL2 (ABL proto-oncogene 2, non-receptor tyrosine kinase)
- ARID1A (AT-rich interaction domain 1A)
- SRMS (src-related kinase lacking C-terminal regulatory tyrosine and N-terminal myristylation sites)
- PDGFRA (platelet derived growth factor receptor alpha)
- BCR (BCR activator of RhoGEF and GTPase)
- TET2 (tet methylcytosine dioxygenase 2)
- CBL (Cbl proto-oncogene)
- CSF3R (colony stimulating factor 3 receptor)
- TEC (tec protein tyrosine kinase)
- SIK3 (SIK family kinase 3)
- FES (FES proto-oncogene, tyrosine kinase)
- MAP3K10 (mitogen-activated protein kinase kinase kinase 10)
- SIK1 (salt inducible kinase 1)
- SIK2 (salt inducible kinase 2)
- SRC (SRC proto-oncogene, non-receptor tyrosine kinase)
- BRCA2 (BRCA2 DNA repair associated)
- BRAF (B-Raf proto-oncogene, serine/threonine kinase)
- PTK6 (protein tyrosine kinase 6)
- FYN (FYN proto-oncogene, Src family tyrosine kinase)
- CDC42BPA (CDC42 binding protein kinase alpha)
- HCK (HCK proto-oncogene, Src family tyrosine kinase)
- FGR (FGR proto-oncogene, Src family tyrosine kinase)
- APC (APC regulator of Wnt signaling pathway)
- DYRK3 (dual specificity tyrosine phosphorylation regulated kinase 3)
- LYN (LYN proto-oncogene, Src family tyrosine kinase)
- PDGFRB (platelet derived growth factor receptor beta)
- LCK (LCK proto-oncogene, Src family tyrosine kinase)
- TNK2 (tyrosine kinase non receptor 2)
- PKN2 (protein kinase N2)
- NF1 (neurofibromin 1)
- IDH2 (isocitrate dehydrogenase (NADP(+)) 2)
- MAP3K20 (mitogen-activated protein kinase kinase kinase 20)
- FRK (fyn related Src family tyrosine kinase)
- MINK1 (misshapen like kinase 1)
- LIMK1 (LIM domain kinase 1)
- SLK (STE20 like kinase)
- TAOK1 (TAO kinase 1)
- PLK4 (polo like kinase 4)
- MAP4K5 (mitogen-activated protein kinase kinase kinase kinase 5)
- ACVR1 (activin A receptor type 1)
- ABCG2 (ATP binding cassette subfamily G member 2 (JR blood group))
- FGFR3 (fibroblast growth factor receptor 3)
- IRAK4 (interleukin 1 receptor associated kinase 4)
- HRAS (HRas proto-oncogene, GTPase)
- BLK (BLK proto-oncogene, Src family tyrosine kinase)
- BTK (Bruton tyrosine kinase)
- MAP2K2 (mitogen-activated protein kinase kinase 2)
- AXL (AXL receptor tyrosine kinase)
- YES1 (YES proto-oncogene 1, Src family tyrosine kinase)
- SYK (spleen associated tyrosine kinase)
- ERBB4 (erb-b2 receptor tyrosine kinase 4)
- KRAS (KRas proto-oncogene, GTPase)
- MAP2K1 (mitogen-activated protein kinase kinase 1)
- AURKB (aurora kinase B)
- CSF1R (colony stimulating factor 1 receptor)
- PIK3CA (phosphatidylinositol-4,5-bisphosphate 3-kinase catalytic subunit alpha)
- ABCB1 (ATP binding cassette subfamily B member 1)
- IDH1 (isocitrate dehydrogenase (NADP(+)) 1)
- MAPK14 (mitogen-activated protein kinase 14)
- PPARD (peroxisome proliferator activated receptor delta)
- FGFR1 (fibroblast growth factor receptor 1)
- JAK2 (Janus kinase 2)
- ERBB2 (erb-b2 receptor tyrosine kinase 2)
- KDR (kinase insert domain receptor)
- SMAD3 (SMAD family member 3)
- GMNN (geminin DNA replication inhibitor)
- AR (androgen receptor)

Set: DASATINIB ANHYDROUS
Link: https://dgidb.org/results?searchType=drug&searchTerms=DASATINIB ANHYDROUS
